Pan troglodytes: curated Gene Ontology annotations (part 2 of 7)
Source: UniProt-GOA
Evidence codes: EXP inferred from experiment; IDA direct assay; IPI physical interaction; ISS sequence or structural similarity; NAS non-traceable author statement; ND no data

molecular condensate scaffold activity (molecular function, GO:0140693)
- CCNT1: enables, ISS

molecular_function (molecular function, GO:0003674)
- DSCR10 (Down syndrome critical region protein 10): enables, ND

morphine receptor activity (molecular function, GO:0038047)
- OPRM1: enables, ISS

muramyl dipeptide binding (molecular function, GO:0032500)
- NOD2: enables, ISS

nitrite reductase activity (molecular function, GO:0098809)
- MB (Myoglobin): enables, ISS
- NGB: enables, ISS

non-sequence-specific DNA binding, bending (molecular function, GO:0044378)
- HMGB2: enables, ISS

nuclear androgen receptor binding (molecular function, GO:0050681)
- DDX5: enables, ISS

nuclear estrogen receptor binding (molecular function, GO:0030331)
- DNAAF4 (Dynein axonemal assembly factor 4): enables, ISS

nuclear receptor activity (molecular function, GO:0004879)
- AR: enables, ISS

nuclear receptor binding (molecular function, GO:0016922)
- NR0B1: enables, ISS

nucleosomal DNA binding (molecular function, GO:0031492)
- H1-8 (Histone H1.8): enables, ISS

oligosaccharide binding (molecular function, GO:0070492)
- SELL: enables, ISS

outward rectifier potassium channel activity (molecular function, GO:0015271)
- KCNK2 (Potassium channel domain-containing protein): enables, ISS

oxidoreductase activity (molecular function, GO:0016491)
- APEX1: enables, ISS

oxidoreductase activity, acting on the CH-OH group of donors, NAD or NADP as acceptor (molecular function, GO:0016616)
- PRXL2B (Prostamide/prostaglandin F synthase): enables, ISS PMID:18006499

oxygen binding (molecular function, GO:0019825)
- NGB: enables, ISS

oxygen carrier activity (molecular function, GO:0005344)
- MB: enables, ISS

oxygen sensor activity (molecular function, GO:0019826)
- NDUFS2: enables, ISS

oxysterol binding (molecular function, GO:0008142)
- CAV1 (Caveolin-1): enables, ISS

palmitoyltransferase activity (molecular function, GO:0016409)
- ZDHHC5 (Palmitoyltransferase ZDHHC5): enables, ISS

pattern recognition receptor activity (molecular function, GO:0038187)
- NOD2: enables, ISS
- TRIM5 (Tripartite motif-containing protein 5): enables, ISS

peptidase activity (molecular function, GO:0008233)
- ACE: enables, ISS
- NAPSA: enables, ISS
- TPP1: enables, ISS

peptide-O-fucosyltransferase activity (molecular function, GO:0046922)
- POFUT1 (GDP-fucose protein O-fucosyltransferase 1): enables, ISS
- POFUT2 (GDP-fucose protein O-fucosyltransferase 2): enables, ISS

peptidyl-dipeptidase activity (molecular function, GO:0008241)
- ACE: enables, ISS

peptidyl-dipeptidase inhibitor activity (molecular function, GO:0060422)
- GPC3 (Glypican-3): enables, ISS

peptidyl-prolyl cis-trans isomerase activity (molecular function, GO:0003755)
- PPIB (Peptidyl-prolyl cis-trans isomerase): enables, ISS
- PPIA: enables, ISS

peroxidase activity (molecular function, GO:0004601)
- MB: enables, ISS

phosphatase activity (molecular function, GO:0016791)
- ACP3: enables, ISS

phosphatidylcholine binding (molecular function, GO:0031210)
- RPE65: enables, ISS

phosphatidylinositol-3,4,5-trisphosphate 5-phosphatase activity (molecular function, GO:0034485)
- INPP5E (Phosphatidylinositol polyphosphate 5-phosphatase type IV): enables, ISS

phosphatidylinositol-3,5-bisphosphate 5-phosphatase activity (molecular function, GO:0043813)
- INPP5E: enables, ISS

phosphatidylinositol-4,5-bisphosphate 5-phosphatase activity (molecular function, GO:0004439)
- INPP5E: enables, ISS

phosphatidylinositol-4,5-bisphosphate binding (molecular function, GO:0005546)
- DEFB4A: enables, ISS

phosphatidylinositol-4,5-bisphosphate phospholipase C activity (molecular function, GO:0004435)
- PLCB2 (1-phosphatidylinositol 4,5-bisphosphate phosphodiesterase): enables, ISS
- PLCB1 (1-phosphatidylinositol 4,5-bisphosphate phosphodiesterase): enables, ISS

phosphatidylserine binding (molecular function, GO:0001786)
- RPE65: enables, ISS

phosphoglycerate kinase activity (molecular function, GO:0004618)
- PGK1 (Phosphoglycerate kinase 1): enables, ISS

phosphoglycerate mutase activity (molecular function, GO:0004619)
- PGAM4: enables, ISS

phospholipase activator activity (molecular function, GO:0016004)
- CCL3: enables, ISS

phospholipid scramblase activity (molecular function, GO:0017128)
- XKR9 (XK-related protein 9): enables, ISS (has input 3-sn-phosphatidyl-L-serine(1-))
- XKR4 (XK-related protein 4): enables, ISS (has input 3-sn-phosphatidyl-L-serine(1-))
- XKR8 (XK-related protein 8): enables, ISS (has input 3-sn-phosphatidyl-L-serine(1-)); enables, ISS

phospholipid-hydroperoxide glutathione peroxidase activity (molecular function, GO:0047066)
- GPX1: enables, ISS

phosphoprotein binding (molecular function, GO:0051219)
- LRP11 (Low-density lipoprotein receptor-related protein 11): enables, ISS

potassium channel regulator activity (molecular function, GO:0015459)
- DPP6: enables, ISS
- KCNS1 (Delayed-rectifier potassium channel regulatory subunit KCNS1): enables, ISS

potassium ion leak channel activity (molecular function, GO:0022841)
- KCNK2: enables, ISS

promoter-specific chromatin binding (molecular function, GO:1990841)
- DDX5: enables, ISS

prostaglandin E receptor activity (molecular function, GO:0004957)
- PTGER4 (Prostaglandin E2 receptor EP4 subtype): enables, ISS

prostaglandin F synthase activity (molecular function, GO:0047017)
- PRXL2B: enables, ISS PMID:18006499

protein O-acetylglucosaminyltransferase activity (molecular function, GO:0097363)
- EOGT (EGF domain-specific O-linked N-acetylglucosamine transferase): enables, ISS

protein binding (molecular function, GO:0005515)
- CRTAP (Cartilage-associated protein): enables, ISS
- KIR2DS4 (Immunoglobulin domain-containing protein): enables, IPI with UniProtKB:P10321 PMID:19858347
- ERCC1: enables, ISS
- BSG (Basigin): enables, IPI with UniProtKB:Q8IFM5 PMID:24297912
- BRCA1: enables, IPI with UniProtKB:P51587 PMID:12242698
- PPIB: enables, ISS
- TGFB1 (Transforming growth factor beta): enables, ISS

protein disulfide isomerase activity (molecular function, GO:0003756)
- PDIA4 (Protein disulfide-isomerase A4): enables, ISS

protein domain specific binding (molecular function, GO:0019904)
- NR0B1: enables, ISS
- ANGEL1: enables, ISS

protein heterodimerization activity (molecular function, GO:0046982)
- KRT25 (Keratin, type I cytoskeletal 25): enables, ISS
- KRT1 (Keratin, type II cytoskeletal 1): enables, ISS
- SIM1 (Single-minded homolog 1): enables, ISS
- PAFAH1B1 (Platelet-activating factor acetylhydrolase IB subunit alpha): enables, ISS
- ZHX1 (Zinc fingers and homeoboxes protein 1): enables, ISS
- APOA2 (Apolipoprotein A-II): enables, ISS

protein homodimerization activity (molecular function, GO:0042803)
- APOA1 (Apolipoprotein A-I): enables, ISS
- TGFB2: enables, ISS
- ACTN1: enables, ISS
- FUT9: enables, ISS
- NRF1: enables, ISS
- ANG: enables, ISS
- XKR4: enables, ISS
- ST3GAL2: enables, ISS
- NR0B1: enables, ISS
- FOXP2: enables, ISS
- DEFA5 (Defensin alpha 5): enables, ISS
- ALS2: enables, ISS
- TPI1: enables, ISS
- TYROBP (TYRO protein tyrosine kinase-binding protein): enables, ISS
- DNM1L: enables, ISS

protein kinase activity (molecular function, GO:0004672)
- EPHB6: NOT enables, ISS
- CCL3: enables, ISS
- RIPK3 (Receptor-interacting serine/threonine-protein kinase 3): enables, ISS (part of necroptotic signaling pathway)
- RIPK1 (Receptor-interacting serine/threonine-protein kinase 1): enables, ISS

protein kinase binding (molecular function, GO:0019901)
- PRKRIP1: enables, ISS

protein kinase inhibitor activity (molecular function, GO:0004860)
- PRKRIP1: enables, ISS

protein phosphatase 2B binding (molecular function, GO:0030346)
- SOD1: enables, ISS

protein phosphatase regulator activity (molecular function, GO:0019888)
- PPP1R10: enables, ISS

protein serine kinase activity (molecular function, GO:0106310)
- ROCK1 (Rho-associated protein kinase 1): enables, ISS
- PGK1: enables, ISS

protein serine/threonine kinase activator activity (molecular function, GO:0043539)
- ALS2: enables, ISS

protein serine/threonine kinase activity (molecular function, GO:0004674)
- MOS: enables, ISS
- RIPK3: enables, ISS
- ROCK1: enables, ISS

protein serine/threonine phosphatase activity (molecular function, GO:0004722)
- DUSP29: enables, ISS

protein tyrosine kinase collagen receptor activity (molecular function, GO:0038062)
- DDR1: enables, ISS

protein tyrosine phosphatase activity (molecular function, GO:0004725)
- DUSP29: enables, ISS

protein tyrosine/serine/threonine phosphatase activity (molecular function, GO:0008138)
- DUSP29: enables, ISS

protein xylosyltransferase activity (molecular function, GO:0030158)
- XYLT1 (Xylosyltransferase 1): enables, ISS
- XYLT2: enables, ISS

protein-containing complex binding (molecular function, GO:0044877)
- CRIPT: enables, ISS
- MYC: enables, ISS

protein-cysteine S-palmitoyltransferase activity (molecular function, GO:0019706)
- ZDHHC8 (Palmitoyltransferase ZDHHC8): enables, ISS
- ZDHHC5: enables, ISS

protein-folding chaperone binding (molecular function, GO:0051087)
- SOD1: enables, ISS

protein-macromolecule adaptor activity (molecular function, GO:0030674)
- XK (Endoplasmic reticulum membrane adapter protein XK): enables, ISS

proton channel activity (molecular function, GO:0015252)
- MT-ATP6 (ATP synthase F(0) complex subunit a): enables, ISS

proton-dependent oligopeptide secondary active transmembrane transporter activity (molecular function, GO:0005427)
- CDH17 (Cadherin-17): enables, ISS

protoporphyrin ferrochelatase activity (molecular function, GO:0004325)
- FECH (Ferrochelatase, mitochondrial): enables, ISS

pyruvate dehydrogenase (acetyl-transferring) activity (molecular function, GO:0004739)
- PDHA1 (Pyruvate dehydrogenase E1 component subunit alpha, somatic form, mitochondrial): enables, ISS; contributes to, ISS

quinol-cytochrome-c reductase activity (molecular function, GO:0008121)
- UQCRFS1 (Cytochrome b-c1 complex subunit Rieske, mitochondrial): enables, ISS

receptor antagonist activity (molecular function, GO:0048019)
- ASIP (Agouti-signaling protein): enables, ISS

receptor ligand activity (molecular function, GO:0048018)
- LGI1 (Leucine-rich glioma-inactivated protein 1): enables, ISS

receptor tyrosine kinase binding (molecular function, GO:0030971)
- LRP4 (Low-density lipoprotein receptor-related protein 4): enables, ISS

ribonuclease inhibitor activity (molecular function, GO:0008428)
- RNH1 (Ribonuclease inhibitor): enables, ISS

ribonucleoprotein complex binding (molecular function, GO:0043021)
- DDX5: enables, ISS

ribosome binding (molecular function, GO:0043022)
- ABCF1: enables, ISS

scaffold protein binding (molecular function, GO:0097110)
- LRP4: enables, ISS

sequence-specific DNA binding (molecular function, GO:0043565)
- MEOX1: enables, ISS
- SOX9: enables, ISS
- ZNF24 (Zinc finger protein 24): enables, ISS

serine-type endopeptidase activity (molecular function, GO:0004252)
- CFB (Complement factor B): enables, ISS
- C1R (Complement C1r subcomponent): enables, ISS
- C2 (Complement C2): enables, ISS

serine-type peptidase activity (molecular function, GO:0008236)
- TPP1: enables, ISS

sialyltransferase activity (molecular function, GO:0008373)
- ST8SIA4 (CMP-N-acetylneuraminate-poly-alpha-2,8-sialyltransferase): enables, ISS
- ST8SIA5 (Alpha-2,8-sialyltransferase 8E): enables, ISS
- ST8SIA3: enables, ISS

signaling receptor binding (molecular function, GO:0005102)
- TGFB2: enables, ISS
- ANG: enables, ISS

single-stranded DNA binding (molecular function, GO:0003697)
- ERCC1: enables, ISS
- HMGB2: enables, ISS

single-stranded DNA endonuclease activity (molecular function, GO:0000014)
- ERCC1: contributes to, ISS

small GTPase binding (molecular function, GO:0031267)
- ALS2: enables, ISS
- G2HGS7 (Vacuolar ATP synthase subunit S1): enables, ISS

sodium channel activity (molecular function, GO:0005272)
- SCNN1D (Epithelial sodium channel subunit delta): enables, ISS
- SCNN1A (Epithelial sodium channel subunit alpha): contributes to, ISS

sodium channel regulator activity (molecular function, GO:0017080)
- SCN1B (Sodium channel regulatory subunit beta-1): enables, ISS

sodium ion transmembrane transporter activity (molecular function, GO:0015081)
- SCNN1A: contributes to, ISS

steroid 17-alpha-monooxygenase activity (molecular function, GO:0004508)
- CYP17A1: enables, ISS

steryl-beta-glucosidase activity (molecular function, GO:0050295)
- GBA1: enables, ISS

structural constituent of bone (molecular function, GO:0008147)
- BGLAP: enables, ISS

structural constituent of chromatin (molecular function, GO:0030527)
- H1-8: enables, ISS

structural constituent of cytoskeleton (molecular function, GO:0005200)
- TUBA1B: enables, ISS

succinate-semialdehyde dehydrogenase (NAD+) activity (molecular function, GO:0004777)
- ALDH5A1: enables, ISS

sulfatide binding (molecular function, GO:0120146)
- TPP1: enables, ISS

supercoiled DNA binding (molecular function, GO:0097100)
- HMGB2: enables, ISS

superoxide dismutase activity (molecular function, GO:0004784)
- SOD2: enables, ISS
- SOD1: enables, ISS

tRNA-specific ribonuclease activity (molecular function, GO:0004549)
- ANG: enables, ISS

thiamine phosphate phosphatase activity (molecular function, GO:0042131)
- ACP3: enables, ISS

trace-amine receptor activity (molecular function, GO:0001594)
- TAAR5 (Trace amine-associated receptor 5): enables, ISS
- TAAR6 (Trace amine-associated receptor 6): enables, ISS

transcription cis-regulatory region binding (molecular function, GO:0000976)
- NANOG: enables, ISS
- MSX1 (Homeobox protein MSX-1): enables, ISS
- MSX2 (Homeobox protein MSX-2): enables, ISS
- CDK5RAP2: enables, ISS
- AR: enables, ISS

transcription coactivator activity (molecular function, GO:0003713)
- BRCA1: enables, ISS
- PPARGC1A: enables, ISS

transcription corepressor activity (molecular function, GO:0003714)
- HDAC3 (Histone deacetylase 3): enables, ISS

transforming growth factor beta binding (molecular function, GO:0050431)
- TGFBR1 (TGF-beta receptor type-1): enables, ISS
- TGFB3: enables, ISS

transforming growth factor beta receptor activity, type I (molecular function, GO:0005025)
- TGFBR1: enables, ISS

transforming growth factor beta receptor binding (molecular function, GO:0005160)
- TGFB2: enables, ISS

translation activator activity (molecular function, GO:0008494)
- ABCF1: enables, ISS

translation elongation factor activity (molecular function, GO:0003746)
- EEF1A1: enables, ISS

translation factor activity, RNA binding (molecular function, GO:0008135)
- Q2VIR2 (protein-synthesizing GTPase): enables, ISS

translation initiation factor activity (molecular function, GO:0003743)
- EIF3L (Eukaryotic translation initiation factor 3 subunit L): contributes to, ISS
- EIF3F (Eukaryotic translation initiation factor 3 subunit F): contributes to, ISS
- Q2VIR2: enables, ISS

trimethylamine monooxygenase activity (molecular function, GO:0034899)
- FMO3: enables, ISS

triose-phosphate isomerase activity (molecular function, GO:0004807)
- TPI1: enables, ISS

tubulin binding (molecular function, GO:0015631)
- BRCA1: enables, NAS PMID:12214252

type 1 melanocortin receptor binding (molecular function, GO:0070996)
- ASIP: enables, ISS

type I transforming growth factor beta receptor binding (molecular function, GO:0034713)
- TGFB3: enables, ISS
- TGFB1: enables, ISS

type II transforming growth factor beta receptor binding (molecular function, GO:0005114)
- TGFB2: enables, ISS
- TGFB3: enables, ISS
- TGFB1: enables, ISS

type III transforming growth factor beta receptor binding (molecular function, GO:0034714)
- TGFB2: enables, ISS
- TGFB3: enables, ISS
- TGFB1: enables, ISS

ubiquitin binding (molecular function, GO:0043130)
- NOD2: enables, ISS

ubiquitin protein ligase activity (molecular function, GO:0061630)
- BRCA1: enables, ISS
- TRIM26 (Tripartite motif-containing protein 26): enables, ISS
- RNF39 (RING finger protein 39): enables, ISS
- TRIM15 (E3 ubiquitin-protein ligase TRIM15): enables, ISS
- RNF114 (E3 ubiquitin-protein ligase RNF114): enables, ISS
- PPP1R11 (E3 ubiquitin-protein ligase PPP1R11): enables, ISS
- TRIM40 (E3 ubiquitin ligase TRIM40): enables, ISS
- TRIM10 (Tripartite motif-containing protein 10): enables, ISS

ubiquitin-protein transferase activity (molecular function, GO:0004842)
- BRCA1: enables, ISS
- TRIM5: enables, ISS

very-low-density lipoprotein particle binding (molecular function, GO:0034189)
- PCSK9: enables, ISS

vinculin binding (molecular function, GO:0017166)
- ACTN1: enables, ISS
- PXN (Paxillin): enables, ISS

voltage-gated calcium channel activity (molecular function, GO:0005245)
- OPRM1: enables, ISS

xylosylprotein 4-beta-galactosyltransferase activity (molecular function, GO:0046525)
- b4Gal-T7: enables, ISS

zinc ion binding (molecular function, GO:0008270)
- TES (Testin): enables, ISS
- ZBTB32: enables, ISS
- SOD1: enables, ISS
- GRIN2A: enables, ISS

1-alkyl-2-acetylglycerophosphocholine esterase complex (cellular component, GO:0008247)
- PAFAH1B1: part of, ISS

BLOC-1 complex (cellular component, GO:0031083)
- SNAP25 (Synaptosomal-associated protein 25): colocalizes with, ISS

BRCA1-BARD1 complex (cellular component, GO:0031436)
- BRCA1: part of, ISS

BRCA2-MAGE-D1 complex (cellular component, GO:0033593)
- BRCA2: part of, ISS

Golgi apparatus (cellular component, GO:0005794)
- b4Gal-T7: located in, ISS
- EMP2 (Epithelial membrane protein 2): located in, ISS
- FUT9: located in, ISS
- FUT6: located in, ISS
- TPP1: located in, ISS
- PCSK9: located in, ISS
- ZDHHC5: located in, ISS
- ST8SIA2: located in, ISS
- TLR2 (Toll-like receptor 2): located in, ISS
- CDK5RAP2: located in, ISS
- APP: located in, ISS
- PDE9A: located in, ISS
- PRNP: located in, ISS
- TMBIM1: located in, ISS
- POFUT2: located in, ISS
- GBA1: located in, ISS

Golgi cis cisterna (cellular component, GO:0000137)
- XYLT1: located in, ISS

Golgi medial cisterna membrane (cellular component, GO:1990675)
- ST3GAL1: located in, ISS

Golgi membrane (cellular component, GO:0000139)
- EMP2: located in, ISS
- FUT9: located in, ISS
- ST8SIA4: located in, ISS
- ST3GAL2: located in, ISS
- DRD2 (D(2) dopamine receptor): located in, ISS
- ITM2B (Integral membrane protein 2B): located in, ISS
- MR1 (Major histocompatibility complex class I-related protein 1): located in, ISS
- ZDHHC8: located in, ISS
- B3GAT1: located in, ISS
- ST8SIA5: located in, ISS
- ST8SIA2: located in, ISS
- XYLT1: located in, ISS
- RTN1 (Reticulon-1): located in, ISS
- ST8SIA3: located in, ISS
- XYLT2: located in, ISS

Golgi trans cisterna membrane (cellular component, GO:1990676)
- ST3GAL1: located in, ISS

Golgi-associated vesicle (cellular component, GO:0005798)
- APP: located in, ISS

Golgi-associated vesicle membrane (cellular component, GO:0030660)
- ITM2B: located in, ISS

Mre11 complex (cellular component, GO:0030870)
- SP100 (Nuclear autoantigen Sp-100): colocalizes with, ISS

NMDA selective glutamate receptor complex (cellular component, GO:0017146)
- GRIN2A: part of, ISS

P-TEFb complex (cellular component, GO:0070691)
- CCNT1: part of, ISS

P-body (cellular component, GO:0000932)
- APOBEC3G: located in, ISS
- TRIM5: located in, ISS

PML body (cellular component, GO:0016605)
- PML (Protein PML): located in, ISS
- RB1: located in, ISS
- SP100: located in, ISS

PRC1 complex (cellular component, GO:0035102)
- RING1 (E3 ubiquitin-protein ligase RING1): part of, ISS

PTW/PP1 phosphatase complex (cellular component, GO:0072357)
- PPP1R10: part of, ISS

PcG protein complex (cellular component, GO:0031519)
- RING1: part of, ISS

SNARE complex (cellular component, GO:0031201)
- SNAP25: part of, ISS

U2-type post-mRNA release spliceosomal complex (cellular component, GO:0071008)
- TFIP11 (Tuftelin-interacting protein 11): part of, ISS

U2-type precatalytic spliceosome (cellular component, GO:0071005)
- DHX16 (Pre-mRNA-splicing factor ATP-dependent RNA helicase DHX16): part of, ISS

acetylcholine-gated channel complex (cellular component, GO:0005892)
- CHRNA6: part of, ISS
- CHRNA4: part of, ISS

acrosomal membrane (cellular component, GO:0002080)
- G2HGU0 (Tektin): located in, ISS

acrosomal vesicle (cellular component, GO:0001669)
- SCNN1A: located in, ISS

actin cytoskeleton (cellular component, GO:0015629)
- IQGAP1 (Ras GTPase-activating-like protein IQGAP1): colocalizes with, ISS (part of neuron)
- ACTB: located in, ISS

alveolar lamellar body (cellular component, GO:0097208)
- NAPSA: located in, ISS

anchoring junction (cellular component, GO:0070161)
- RAP1B: located in, ISS
- DSTYK (Dual serine/threonine and tyrosine protein kinase): located in, ISS
- CXCR4: located in, ISS
- ATN1 (Atrophin-1): located in, ISS

angiogenin-PRI complex (cellular component, GO:0032311)
- ANG: part of, ISS

ankyrin-1 complex (cellular component, GO:0170014)
- GYPB (Glycophorin-B): part of, ISS
- GYPA (Glycophorin-A): part of, ISS

annulate lamellae (cellular component, GO:0005642)
- RANBP2 (E3 SUMO-protein ligase RanBP2): located in, ISS

apical part of cell (cellular component, GO:0045177)
- EMP2: located in, ISS
- TOMT: located in, ISS
- C5AR1: located in, ISS

apical plasma membrane (cellular component, GO:0016324)
- CFTR: located in, ISS
- SCNN1D: located in, ISS
- SCNN1B: located in, ISS
- EMP2: located in, ISS
- ANXA1: located in, ISS
- DSTYK: located in, ISS
- C2AH2orf40 (Chromosome 2A C2orf40 homolog): located in, ISS (part of choroid plexus epithelial cell) PMID:21349154
- SCNN1G: located in, ISS
- ATP1B1 (Sodium/potassium-transporting ATPase subunit beta-1): located in, ISS
- SEPTIN7 (Septin-7): colocalizes with, ISS
- ATP6V1G1 (V-type proton ATPase subunit G 1): located in, ISS
- RHCG: located in, ISS
- SCNN1A: is active in, ISS; located in, ISS

axon (cellular component, GO:0030424)
- VIM (Vimentin): located in, ISS
- PRSS12 (Neurotrypsin): located in, ISS
- OPRM1: located in, ISS
- APP: located in, ISS
- MAPT: located in, ISS

axoneme (cellular component, GO:0005930)
- SEPTIN7: located in, ISS
- INPP5E: located in, ISS

basement membrane (cellular component, GO:0005604)
- ANG: located in, ISS

basolateral plasma membrane (cellular component, GO:0016323)
- ANXA1: located in, ISS
- CD81: located in, ISS
- DSTYK: located in, ISS
- CHRM3: located in, ISS
- NOD2: located in, ISS
- C5AR1: located in, ISS
- RHCG: located in, ISS
- CDH17: located in, ISS (part of colon)
- CD1D: located in, ISS
- RHBG: located in, ISS

bicellular tight junction (cellular component, GO:0005923)
- ACTN1: located in, ISS

blood microparticle (cellular component, GO:0072562)
- TGFB1: located in, ISS

branched-chain alpha-ketoacid dehydrogenase complex (cellular component, GO:0160157)
- BCKDHA: part of, ISS

brush border (cellular component, GO:0005903)
- VCL (Vinculin): located in, ISS

catalytic step 2 spliceosome (cellular component, GO:0071013)
- RBMX: part of, ISS

caveola (cellular component, GO:0005901)
- EMP2: NOT colocalizes with, ISS
- CAV1: located in, ISS
- CAV2: located in, ISS PMID:15703204

cell body (cellular component, GO:0044297)
- ACTC1 (Actin alpha cardiac muscle 1): located in, ISS (part of mesenchymal stem cell)

cell leading edge (cellular component, GO:0031252)
- ACTN1: located in, ISS

cell surface (cellular component, GO:0009986)
- CFB: located in, ISS
- EMP2: located in, ISS
- MBL2 (Mannose-binding protein C): located in, ISS
- IL2RB: located in, ISS
- PCSK9: located in, ISS
- KLRK1 (NKG2-D type II integral membrane protein): located in, ISS
- C1R: located in, ISS
- LRP4: located in, ISS (part of neuron)
- APP: located in, ISS
- CR1: located in, ISS
- TYROBP: located in, ISS
- C2: located in, ISS
- TGFB1: located in, ISS

cell-cell contact zone (cellular component, GO:0044291)
- PKP4 (Plakophilin 4): colocalizes with, ISS
- FLCN (Folliculin): colocalizes with, ISS

cell-cell junction (cellular component, GO:0005911)
- RAP1B: located in, ISS
- PKP4: located in, ISS

cellular_component (cellular component, GO:0005575)
- DSCR10: is active in, ND

centriole (cellular component, GO:0005814)
- CPAP (Centrosomal P4.1-associated protein): located in, ISS
- CCHCR1 (Coiled-coil alpha-helical rod protein 1): located in, ISS

centrosome (cellular component, GO:0005813)
- BRCA2: located in, ISS
- ALS2: colocalizes with, ISS
- CDK5RAP2: located in, ISS

chromatin (cellular component, GO:0000785)
- HMGB2: located in, ISS
- PPP1R10: is active in, ISS; located in, ISS
- AR: located in, ISS

chromosome (cellular component, GO:0005694)
- MYC: located in, ISS
- BRCA1: located in, ISS
- MDC1: located in, ISS
- PRM2 (Protamine-2): located in, ISS
- PPP1R10: located in, ISS
- TNP2 (Nuclear transition protein 2): located in, ISS

chromosome, telomeric region (cellular component, GO:0000781)
- ERCC1: located in, ISS
- ATRX: located in, ISS

cis-Golgi network (cellular component, GO:0005801)
- ANGEL1: located in, ISS
- GOLGA2 (Golgin subfamily A conserved domain-containing protein): located in, ISS

classical-complement-pathway C3/C5 convertase complex (cellular component, GO:0005601)
- C2: part of, ISS

complement component C1 complex (cellular component, GO:0005602)
- C1R: part of, ISS

core TFIIH complex portion of holo TFIIH complex (cellular component, GO:0000438)
- GTF2H4 (General transcription factor IIH subunit 4): part of, ISS

cyclin/CDK positive transcription elongation factor complex (cellular component, GO:0008024)
- CCNT1: part of, ISS

cytoplasm (cellular component, GO:0005737)
- ACE: located in, ISS
- TES: located in, ISS
- CASP3: located in, ISS
- EIF4G1: located in, ISS
- NR1I3 (Nuclear receptor subfamily 1 group I member 3): located in, ISS
- GLI3: located in, ISS
- EMP2: located in, ISS
- EEF1A1: located in, ISS
- CA1: located in, ISS
- FNIP1 (UDENN FNIP1/2-type domain-containing protein): located in, ISS
- AANAT: located in, ISS
- MEOX1: located in, ISS
- MAPK14: located in, ISS PMID:10601328
- HSP90AA1: located in, ISS
- DDX5: located in, ISS
- SRY (Sex-determining region Y protein): located in, ISS
- ANXA1: located in, ISS
- EIF4E: located in, ISS
- HNRNPA1 (Heterogeneous nuclear ribonucleoprotein A1): located in, ISS
- MAP2K1 (Dual specificity mitogen-activated protein kinase kinase 1): located in, ISS
- DSTYK: located in, ISS
- MYC: located in, ISS
- KRT25: located in, ISS
- LGI1: located in, ISS
- ANG: is active in, ISS
- TBPL2 (TATA box-binding protein-like 2): located in, ISS
- MYD88 (Myeloid differentiation primary response protein MyD88): located in, ISS
- BGLAP: located in, ISS
- C2AH2orf40: located in, ISS (part of choroid plexus epithelial cell) PMID:21349154
- NOD2: located in, ISS
- HMGB2: located in, ISS
- LRRC51 (Leucine-rich repeat-containing protein 51): located in, ISS
- ZNHIT3 (Zinc finger HIT domain-containing protein 3): located in, ISS
- TOMT: located in, ISS
- KRT1: located in, ISS
- RNH1: located in, ISS; is active in, ISS
- CCL3: located in, ISS
- TFE3 (BHLH domain-containing protein): located in, ISS
- APOBEC3G: located in, ISS
- NR0B1: located in, ISS
- PCSK9: located in, ISS
- BRCA1: located in, ISS
- SOD1: located in, ISS
- VIM: located in, ISS
- DVL1 (Segment polarity protein dishevelled homolog DVL-1): colocalizes with, ISS
- TRIM26: located in, ISS
- NDUFA13 (NADH dehydrogenase [ubiquinone] 1 alpha subcomplex subunit 13): located in, ISS
- RNF39: located in, ISS
- TPT1 (Translationally-controlled tumor protein): located in, ISS
- PRXL2B: located in, ISS (part of motor neuron; part of ventral root of spinal cord; part of glial cell; part of spinal cord; part of dorsal horn of spinal cord) PMID:18006499
- ALS2: located in, ISS
- KRT5 (Keratin, type II cytoskeletal 5): located in, ISS
- GPX1: located in, ISS
- CAV1: located in, ISS
- TRIM15: located in, ISS
- DHX16: located in, ISS
- GAP43 (Neuromodulin): located in, ISS
- RNF114: located in, ISS
- IFIT3 (Interferon-induced protein with tetratricopeptide repeats 3): located in, ISS
- TRIM5: located in, ISS
- PKP4: located in, ISS
- FNIP2 (UDENN FNIP1/2-type domain-containing protein): located in, ISS
- ACTC1: located in, ISS (part of mesenchymal stem cell)
- BDNF (Neurotrophic factor BDNF precursor form): located in, ISS
- CDK5RAP2: located in, ISS
- APP: located in, ISS
- LIRa: located in, ISS
- DUSP29: located in, ISS
- MPI: located in, ISS
- KRT17 (Keratin, type I cytoskeletal 17): located in, ISS
- AR: located in, ISS
- OPHN1 (Oligophrenin-1): located in, ISS
- PPIA: located in, ISS
- MAPT: located in, ISS
- APEX1: located in, ISS
- G2HHN5 (Histidine kinase/HSP90-like ATPase domain-containing protein): located in, ISS
- FLCN: located in, ISS
- SP100: located in, ISS
- SNCA: located in, ISS
- TRIM10: located in, ISS
- TGFB1: located in, ISS
- EIF2S1 (Eukaryotic translation initiation factor 2 subunit 1): located in, ISS
- SCNN1A: located in, ISS
- SNAP25: located in, ISS
- ABCF1: located in, ISS
- DNAAF4: located in, ISS

cytoplasmic ribonucleoprotein granule (cellular component, GO:0036464)
- TRIM5: located in, ISS

cytoplasmic side of plasma membrane (cellular component, GO:0009898)
- PKP4: located in, ISS

cytoplasmic vesicle (cellular component, GO:0031410)
- EMP2: colocalizes with, ISS
- SOD1: located in, ISS
- C5AR1: located in, ISS
- APP: located in, ISS
- RHCG: located in, ISS

cytoplasmic vesicle membrane (cellular component, GO:0030659)
- SCNN1B: located in, ISS
- ANXA1: located in, ISS
- GRIN2A: located in, ISS

cytoskeleton (cellular component, GO:0005856)
- NOD2: located in, ISS
- G2HJE9 (Actin, cytoplasmic 1): located in, ISS
- ROCK1: located in, ISS
- ACTB: located in, ISS
- PKP4: located in, ISS

cytosol (cellular component, GO:0005829)
- GLTP: located in, ISS
- CCL3: located in, ISS
- EIF4EBP1: located in, ISS
- SOD1: located in, ISS
- RIPK3: located in, ISS
- ANGEL1: located in, ISS
- ALS2: located in, ISS
- GPX1: located in, ISS
- CYCS (Cytochrome c): located in, ISS
- ATP6V1G1: located in, ISS
- PPIA: located in, ISS
- PGK1: located in, ISS
- SNCA: located in, ISS
- DNM1L: located in, ISS

dendrite (cellular component, GO:0030425)
- CRIPT: located in, ISS
- ALS2: located in, ISS
- OPRM1: located in, ISS
- LRP4: located in, ISS
- MAPT: located in, ISS

dendrite cytoplasm (cellular component, GO:0032839)
- SOD1: located in, ISS

dendritic shaft (cellular component, GO:0043198)
- CRIPT: located in, ISS

dendritic spine (cellular component, GO:0043197)
- CRIPT: located in, ISS
- ALS2: located in, ISS

dense body (cellular component, GO:0097433)
- ACTN1: located in, ISS
- G2HJE9: located in, ISS
- ACTB: located in, ISS

desmosome (cellular component, GO:0030057)
- PKP4: located in, ISS
